clenbuterol
Homo sapiens, DSigDB

Evidence: ChEMBL activity

Targets (1):
- ADRB2 (adrenoceptor beta 2)
